molybdate ion transport
Escherichia coli K-12, Gene Ontology annotations

The directed movement of molybdate (MoO4 2-) ions into, out of or within a cell, or between cells, by means of some agent such as a transporter or pore. Molybdate is the bivalent anion derived from molybdic acid.

Identifier: GO:0015689
Parent terms: is a inorganic anion transport
Aspect: biological process
Evidence codes: EXP inferred from experiment; IBA biological aspect of ancestor; IC inferred by curator; IEA electronic annotation; IMP mutant phenotype; NAS non-traceable author statement

Genes annotated directly (4):
- modE (DNA-binding transcriptional dual regulator ModE): involved in, IEA
- modA (molybdate ABC transporter periplasmic binding protein): acts upstream of or within, EXP PMID:7665460; IMP PMID:8576221 | involved in, IC PMID:21861186; NAS PMID:7665460; IEA; IBA
- modB (molybdate ABC transporter membrane subunit): acts upstream of or within, EXP PMID:7665460 | involved in, NAS PMID:7665460; IEA
- modC (molybdate ABC transporter ATP binding subunit): acts upstream of or within, EXP PMID:7665460 | involved in, NAS PMID:7665460; IEA

Complexes and other annotated entities (1):
- Molybdate ABC transporter complex: involved in, NAS PMID:7665460
